regulation of Rho protein signal transduction
Dictyostelium discoideum, Gene Ontology annotations

Any process that modulates the frequency, rate or extent of Rho protein signal transduction.

Identifier: GO:0035023
Parent terms: is a regulation of small GTPase mediated signal transduction
Regulates: regulates Rho protein signal transduction
Aspect: biological process
Evidence codes: IBA biological aspect of ancestor; IDA direct assay; IMP mutant phenotype; TAS traceable author statement

Genes annotated directly (3):
- rdiA (hypothetical protein): involved in, IMP PMID:12198156
- rdiB (rho GDP-dissociation inhibitor-like protein): involved in, TAS PMID:15726806
- xacA (RhoGAP domain-containing protein): involved in, IDA PMID:11285226

Genes annotated directly: involved in, IBA (5):
- zizA (DOCK family protein)
- zizB (DOCK family protein)
- gxcN (RhoGEF domain-containing protein)
- zizC (DOCK family protein)
- zizD (DOCK family protein)
